Pathway: riboflavin, FMN and FAD transformations
Species: Mus musculus
Database: MouseCyc, ConsensusPathDB

Genes (3):
Enpp1, Flad1, Rfk
